# regulation of DNA-binding transcription factor activity (GO:0051090)

Organism: Danio rerio
Source: FishEnrichr library GO Biological Process GeneRIF Predicted zscore
Set type: genes predicted for the term from their co-expression with genes already linked to it

Genes (102):
abcc6a ackr3b adgra2 ajuba akt2 amotl2a aqp8a.1 bmp10 bmp3 cav1 ccdc80 cdh2 cdh5 cdon cemip2 cers2b col18a1a crabp2a creb3l2 dlx3b dusp6 efnb2b egf eng entpd5a
ephb4b erbb2 fermt2 flt1 fn1a foxc1a frem1b fzd2 fzd7a gas6 gata5 gli2a gna12a gpc4 heg1 hes1 hmcn2 hspg2 igf2b igfbp3 ihhb il6st inppl1a itga5 jam3b
kdr kdrl kitlga klf6a krt8 lamb1a loxl3b ltbp3 macf1a met mmp15b myh10 myo18ab myo1cb net1 notch1b pard6gb pdgfra pdgfrb piezo1 pkd2 plod1a plxnb2a.1 ppp2r3a prdm5
prpf8 quob rab11a rasl11b rhoua rock2a scube3 sdc2 sec31a serpine1 serpinh1b shhb slit3 smad1 sox9a sparc spry4 sulf1 tbx2b tgfb3 trpv4 vclb vgll4b wls wnt5b
ybx1 zeb1b
